Organism: Rattus norvegicus
Source: Alliance of Genome Resources disease annotations
Evidence codes: IEA electronic annotation

Associated genes (1):
- Slc22a5 (solute carrier family 22 member 5): implicated via orthology, IEA based on SLC22A5 (Hsa), Slc22a5 (Mmu)

Disease: systemic primary carnitine deficiency disease
An amino acid metabolic disorder that involves defective proteins called carnitine transporters, which bring carnitine into cells and prevent its escape from the body preventing the body cannot utilize fats for energy.
Identifier: DOID:14365
Synonyms: carnitine transporter deficiency; carnitine transporter, plasma-membrane, deficiency of; Carnitine uptake defect; Carnitine Uptake Deficiency; CDSP; CUD
Parent terms: is a cardiomyopathy; is a muscular disease; is a Hyperammonemia; is a amino acid metabolic disorder
